Organism: Homo sapiens
Source: MSigDB 2026.2.Hs, GO biological process

Members (17):
LHCGR, CCNA2, NSMF, INHBA, POR, SLC5A5, PAX8, SCX, TOP1, WT1, GCLM, FSHR, GATA1, EDNRA, NOTCH1, GCLC, EDN1

Gene set: GOBP_CELLULAR_RESPONSE_TO_GONADOTROPIN_STIMULUS
cellular response to gonadotropin stimulus
Exact source: GO:0071371
